# cell morphogenesis (GO:0000902)

Organism: Caenorhabditis elegans
Source: WormEnrichr library GO Biological Process 2018
Set type: genes annotated to a Gene Ontology biological process

Genes (16):
cas-2, Y65B4A.4, gex-3, egl-26, exc-5, Y71H2AM.12, cas-1, mig-2, rhgf-2, mig-10, gex-2, abi-1, sax-2, unc-53, mig-6, cap-2
